Organism: Homo sapiens
Source: Enrichr library DisGeNET
Set type: genes associated with a disease
Resource: https://www.disgenet.org

Genes (100):
A2ML1, ADAMTS13, ALMS1, ATN1, BPIFA1, BTC, BTK, C7, CAPN14, CAT, CBY1, CCDC39, CCL2, CCR2, CD14, CFAP97, CLCN7, COPD, CTSB, CTSK, CTSL, CYBA, CYBB, DCLRE1C, DEFB4A,
DEFB4B, DHRS2, DNAAF3, DNAH5, DUSP1, E2F4, EYA4, FBXO11, FGFR1, FGFR3, FLVCR1, GALNT14, HPX, IDUA, IL10, IL1A, IL1B, IL2RG, IL5, IL6, IL6R, IL7R, LGALS9, LIMK1, LMNA,
MBL2, MBL3P, MCPH1, MECOM, MT1JP, MUC1, MUC4, MUC5AC, MUC5B, NAGLU, NBN, NCAPG2, NCF1, NCF2, NCF4, NF2, NISCH, NOS2, NSD1, PAX9, PHEX, PNP, POLD4, POLE4, PRX,
PTPRC, PYCARD, RAG1, RAG2, RPGR, RPL38, SALL4, SCGB1A1, SCN2B, SERPINE1, SH3PXD2B, SLC11A1, SLC25A21, SNX10, STS, TBX1, TCIRG1, TGIF1, TLR2, TLR4, TLR9, TNF, TNFSF11, TP73, TRAP

Gene set: Otitis Media
